Organism: Candidozyma auris
Source: Gene Ontology annotations
Aspect: biological process
Evidence codes: IEA electronic annotation

Genes annotated directly (1):
- B9J08_003878: acts upstream of or within, IEA

GO term: Ran protein signal transduction
An intracellular signaling cassette in which a small monomeric GTPase of the Ran subfamily relays a signal.
Identifier: GO:0031291
Parent terms: is a small GTPase-mediated signal transduction
